pha-4 (Defective pharyngeal development protein 4) (part 2 of 2)
Caenorhabditis elegans, UniBind robust binding sites

Method: ChIP-seq peaks with a well-placed motif match, within 500 bases of a transcription start site

Genes with a site, most supported first, continued:
mfsd-8.1, 21ur-3303, 21ur-2615, 21ur-9371, 21ur-8203, C49C3.15, C49C3.9, F08A7.1, C06A12.19, 21ur-13973, B0348.10, cgp-1, W03F9.1, W03F9.2, sftb-2, R02C2.7, R02C2.8, nhr-123, nhr-90, fmo-5, dhs-13, zig-11, alh-5, nhr-13, nhr-184,
nhr-134, cyp-33C7, fbxa-137, acr-17, F53E10.1, thum-1, cfz-2, rpl-11.1, T22F3.2, cyp-34A5, gmpr-1, fipp-1, rft-2, taf-10, ugt-61, ugt-11, srr-6, 21ur-13377, Y58A7A.10, Y58A7A.11, Y49G5B.1, Y49G5B.4, Y49G5B.6, ncx-2, ceh-34,
F08F3.12, C18C4.17, pqn-13, C14C11.11, let-418, F26F12.3, pcm-1, fos-1, F13H6.8, F13H6.27, atp-4, T05H4.3, T05H4.15, ZK40.7, W01A11.17, W01A11.18, unc-83, W01A11.10, lec-10, K04A8.12, K04A8.1, hcp-1, cest-34, K11C4.10, F20A1.12,
F20A1.13, Y57E12AR.1, npa-1, lmd-5, F10D2.8, hpo-9, hyls-1, fbxa-105, R13D7.5, snu-66, ints-9, ttr-33, C37C3.12, abhd-12, natb-1, Y97E10AL.4, Y97E10AR.1, vars-1, F58G4.8, F20D6.5, C16D9.t2, C16D9.12, C08D8.3, C08D8.6, mpdu-1,
F52E1.14, lmd-3, dnj-22, natc-1, ZK994.7, otpl-5, his-5, his-6, slc-17.8, fip-4, unc-23, nhr-144, T27E4.7, T27E4.13, pqn-31, F21C10.14, gad-3, lron-2, ZK682.8, F36D4.t2, F36D4.10, C50F4.1, rtfo-1, tag-120, slcr-46.3,
lsy-12, C27H6.5, ruvb-1, tofu-1, rmd-2, acl-2, fipr-4, C12D8.25, rop-1, nhr-232, crim-1, K07C5.15, K07C5.16, K07C5.13, sluh-7, F15H10.9, crp-1, Y32F6B.7, Y32F6B.9, ttr-23, F29F11.20, T28B11.6, T28B11.15, T28B11.16, T28B11.21,
T28B11.23, T28B11.8, T28B11.25, T28B11.20, mre-11, wdr-5.3, D1054.8, F17C11.21, F17C11.24, T04C12.8, mboa-2, T02E9.12, K03B8.t1, 21ur-12485, K03B8.18, T26H10.3, T26H10.6, C55A6.1, C55A6.19, C55A6.3, nhr-68, piit-1, sas-5, F35B12.11, F46F3.14,
sma-1, K12G11.7, K12G11.8, R31.7, aman-2, tomm-20, F23H12.3, fipr-2, cdr-6, istr-1, C15C8.9, ZC443.2, C44H9.5, 21ur-10460, nspg-1, 21ur-15167, ttr-27, nid-1, T16G1.7, T16G1.4, R186.8, C34D1.13, zip-5, uig-1, F32F2.2,
ppcd-1, F25H9.7, C50B8.8, F20G2.2, twk-32, F55B12.10, ttr-21, R10D12.7, F47B8.4, F08H9.14, R02D5.15, R02D5.18, ril-1, C53A5.18, R11H6.2, Y50E8A.1, oig-3, rin-1, cdt-2, T01C3.2, unc-76, C01G10.7, ahsa-1, C01G10.6, C01G10.15,
plc-2, cpr-3, nhr-291, T26H5.8, C06B8.2, F21A3.11, linc-108, F53E4.1, srj-29, F14H3.12, fbxa-2, T13F3.8, srh-269, T03E6.t1, T03E6.13, srw-54, Y32B12C.5, Y70C5A.3, Y70C5C.1, Y6G8.2, C08E8.4, ttr-26, Y51A2D.13, Y69H2.10, ubc-19,
Y69H2.7, nhr-231, srr-2, Y43F8C.13, ani-3, abhd-3.1, Y60A3A.24, Y113G7A.13, Y113G7B.26, swsn-1, K02E2.11, Y44A6C.4, amx-3, acs-12, F13C5.2, F02G3.4, ile-2, trap-2, nas-15, T04G9.9, attf-5, daf-3, sel-12, K03E6.8, fbxa-190,
K06A9.2, Y59E1B.1, Y102A11A.17, EGAP7.2, gap-1, T14F9.14, T10H10.4, rabr-1, F52H2.3, F52H2.t2, F52H2.10, aat-3, F52H2.9, F52H2.12, H01M10.1, nhr-40, C09B7.2, C14A11.2, F53B3.5, F52B10.16, F52B10.13, F52B10.15, Y71H10A.3, gbb-1, nspg-5,
pccb-1, sec-3, K10B3.5, 21ur-15024, F56E3.18, F28B4.6, F28B4.9, F28B4.7, nspg-4, ZK563.t1, ZK563.8, mir-271, C04F6.8, F47B7.10, marg-1, F47B7.9, F47B7.13, fkh-9, ZC64.14, F47F2.1, F47F2.9, F47F2.10, F47F2.7, T19D2.11, T19D2.5,
T19D2.7, linc-112, ZK470.2, W01H2.11, 21ur-13027, F14H12.3, F14H12.9, R160.9, atg-16.1, F02E8.9, tmyb-1, pdi-2, nhr-35, 21ur-11723, amt-4, pqn-65, T13H2.6, T13H2.8, dnj-14, glit-1, DL2.1, DL2.2, T07F12.2, M03F4.12, M03F4.13,
lfi-1, ZC8.6, set-30, sek-3, C42D8.1, tbc-7, F32A6.t1, F32A6.12, chtl-1, sek-5, C41A3.3, C41A3.4, 21ur-15511, T22B7.7, F13D11.3, F13D11.7, F13D11.9, F13D11.13, F13D11.22, gln-1, C15H9.4, bca-1, C14F11.28, hsp-43, C14F11.11,
C14F11.20, lro-1, atg-2, M03A8.6, F14B8.5, pdi-6, lam-2, C54D1.9, dnj-7, C01C10.2, sox-2, K08A8.5, K08A8.9, K08A8.14, K08A8.23, K08A8.29, lgc-11, F48E3.12, F48E3.13, ZK154.6, C14F5.8, dct-1, C14F5.9, unk-1, C34D10.4,
dim-1, K07E3.4, cdd-1, sec-16A.2, R09F10.1, R09F10.16, F40B5.6, F40B5.7, F41D9.t1, F41D9.t2, F41D9.15, F08F1.15, F08F1.17, F16F9.10, mec-10, K01A12.t2, K01A12.t3, K01A12.t4, K01A12.t5, K01A12.5, K01A12.9, F12D9.t5, chup-1, R04E5.9, C28G1.2,
sec-15, C28G1.t1, C28G1.8, C28G1.9, cyn-8, F47E1.t1, F47E1.13, H08J11.4, oga-1, ZK899.11, F49E2.5, F49E2.7, F49E2.9, ifp-1, T09B9.8, R07B1.19, W07E11.1, W07E11.7, myrf-2, cdk-11.2, elt-4, F14F3.4, sdn-1, M79.11, M79.14,
plpp-1.3, mir-251, del-5, R08B4.6, C34F6.16, C03A3.2, ifa-1, C03A3.5, prmn-1, F08B12.11, slo-2, F08B12.4, T25C12.7, selt-1.1, F52D10.8, ftt-2, F52D10.7, F52D10.9, F52D10.11, F52D10.12, sto-4, Y71H9A.9, T04F8.7, D1053.4, gst-42,
D1053.2, C34E11.19, mes-1, F55G7.t2, F55G7.6, C49F5.11, W03G11.10, W03G11.12, W03G11.6, W03G11.21, F57G12.7, cest-9.1, C23H4.6, cest-3, R09A8.7, R09A8.8, C02B4.13, C52G5.5, C52G5.9, C34E7.5, C34E7.7, C34E7.8, ppk-3, C53C7.8, skr-21,
K09A11.1, cyp-14A4, C49F8.6, C49F8.12, C49F8.13, C29F7.t2, tre-4, F15A2.13, cdk-4, F18H3.1, K11E4.t1, F19D8.9, F19D8.10, hlb-1, T21H8.7, T21H8.8, syx-2, C31E10.5, C31E10.6, C33G3.4, F28H6.4, K04C1.2, wdr-5.2, M163.17, lron-1,
tap-1, bltp-3B, F54E4.13, F40E10.5, F40E10.11, F40E10.12, tmem-184, atrn-1, F33C8.6, let-7, sucl-1, C05G5.5, F42D1.t1, T04C10.7, H40L08.1, F09B12.7, 21ur-9904, H03A11.9, H03A11.10, F46F2.9, C02D4.5, C02D4.15, C02D4.16, Y15E3A.11, Y15E3A.12,
lron-3, dyn-1, K09E9.5, ZK662.2, ZK662.7, F59F4.3, acl-1, gmeb-2, F09C8.4, F09C8.5, F23C11.2, T01B4.3, T01B4.5, nhr-28, F59C12.10, C06G1.8, tag-343, C10E2.2, got-1.2, aak-2, C30E1.9, sod-3, Y40C7B.4, R106.8, F39B3.5,
F39B3.6, lec-9, T23E7.2, nlp-40, rab-11.1, F53G12.15, pqn-59, Y65B4BL.7, psf-3, Y65B4A.8, ZC123.9, haf-6, ints-3, Y92H12A.5, Y92H12A.t1, Y92H12A.8, Y73E7A.6, adpr-1, Y71G12B.35, Y71G12B.10, mppa-1, C53H9.4, emr-1, ttc-5, rpb-10,
eif-2gamma, ubxn-1, tipn-1, eif-3.I, abtm-1, cars-2, F40E3.5, F32B5.6, Y71F9AL.10, gst-43, copa-1, parp-1, Y71F9AL.1, nxt-1, Y54E10BR.2, rpb-7, lpd-6, dscc-1, Y54E10A.17, nefr-1, Y47G6A.36, rnp-6, rde-10, mis-12, Y47G6A.32,
T28F2.t1, rab-8, D1037.1, sld-2, unc-108, hcp-4, pbs-4, aars-2, R12E2.8, R12E2.17, kel-20, ppw-1, hop-1, swsn-2.2, tufm-2, exoc-7, met-1, pdp-1, ZK973.8, mrpl-19, zig-9, Y119C1B.13, idpp-10, nrd-1, eaf-1,
ugt-28, C10H11.11, C10H11.14, ept-1, 21ur-14928, F21F3.6, acl-11, Y110A7A.9, elpc-1, mat-1, prp-31, pfkb-1.1, sem-2, mrpl-47, F48C1.12, F48C1.3, F48C1.13, fbxa-145, F48C1.6, dhs-2, nath-10, C24A11.11, C24A11.12, F27C1.4, F59A3.2,
rpa-4, ostd-1, klp-15, ctnb-1, oxy-5, lron-8, obr-4, C06A5.3, C27A12.11, ari-1.2, mbd-2, ZK484.6, trak-1, T09B4.8, T09B4.4, T09B4.16, C10G11.17, C10G11.6, rde-3, K04F10.3, ZC308.5, ZC308.6, ZC328.5, T23H2.3, K06A5.10,
T10E9.11, T10E9.13, T10E9.2, tmed-3, 21ur-14797, ipgm-1, ppfr-2, mec-6, unc-37, rpb-5, T21G5.7, C48B6.12, C48B6.10, hrde-4, C30F12.8, W01A8.2, mstr-1, nars-1, nduf-6, ekl-1, crml-1, K07G5.5, trpa-2, hasp-1, 21ur-14201,
ztf-2, F13G3.13, F13G3.14, mrpl-13, T28F4.4, T28F4.8, C26C6.14, dcp-66, H15M21.1, F26A3.7, golg-5, D2005.3, D2005.4, 21ur-12756, taf-5, F30F8.5, F55D12.9, T22C1.14, linc-58, C54G4.16, eif-2beta, K04G2.13, K04G2.15, mau-2, T28B8.3,
nol-16, fitm-2, 21ur-15539, sin-3, F10D11.2, cdc-5L, idha-1, F43G9.16, cpn-1, syp-3, F39H2.3, asg-1, mrps-15, cdk-8, tlf-1, DY3.11, DY3.12, F55H12.9, F55H12.2, tgs-1, C31H5.4, mef-2, eef-2, clsp-1, pyk-1,
tat-5, ent-6, C12C8.t1, C12C8.t6, hsp-70, mir-71, F16A11.6, F16A11.8, F16A11.7, F16A11.9, nkb-1, C17E4.10, C17E4.17, C17E4.14, usp-48, K07A1.13, T05F1.11, C04F12.17, C16C2.9, C16C2.10, C16C2.6, K02A11.5, K02A11.11, K02A11.12, gpx-1,
K10C3.13, epg-8, mekk-3, algn-10, nubp-1, B0379.12, tag-72, C25A1.1, lid-1, mrpl-34, aha-1, C25A1.15, ZC434.4, pab-1, rpl-30, madf-10, tli-1, sut-6, B0511.12, kbp-5, ndua-13, tag-272, B0205.1, B0205.13, B0205.16,
H36N01.3, C35E7.9, C35E7.t1, dxbp-1, Y52B11A.10, Y52B11A.19, M04D5.3, ego-2, Y53H1C.3, dys-1, dnj-27, eif-2Bbeta, Y47H9C.8, ubc-12, rbm-3.2, Y53C10A.t1, Y53C10A.t3, Y53C10A.16, Y47H10A.3, rrf-2, F14B6.6, E03H4.8, E03H4.9, pfd-3, T06G6.13,
T06G6.14, T06G6.15, ciao-1, C47B2.2, pals-2, pals-15, F22G12.4, F22G12.t1, dock-11, T04D3.t4, ints-8, Y48G10A.9, atg-4.1, vps-28, ints-4, ndx-4, Y37H9A.5, mir-2218.2, W04A8.6, Y71A12B.18, tfg-1, tdpt-1, eya-1, exoc-8, Y105E8B.7,
Y105E8B.6, Y54E5A.5, aex-5, dog-1, F33H2.2, zipt-1, psf-2, enee-1, fbxc-54, F23F1.5, sftb-6, luc-7L3, C50D2.2, etr-1, T25D3.5, F48A11.8, C24H12.4, dnsn-1, T27A1.1, C08G5.7, pod-2, W09B6.4, alh-6, fcho-1, bath-46,
fbxa-161, fbxa-162, fbxa-164, math-27, T08E11.1, C16C4.19, ZK250.13, math-21, F54A3.6, ZK1240.3, ZK1240.1, ZK1240.8, F43C11.4, F22E5.9, K12H6.12, Y110A2AL.t1, ZK355.3, ZK355.8, Y25C1A.t1, Y25C1A.t2, chil-24, ZC239.14, clec-126, W09G10.t2, W09G10.t3,
dnc-3, sdz-11, F54D10.5, K10G6.10, Y14H12A.1, H20J04.6, paic-1, ntl-2.1, T12C9.7, vps-18, hmg-11, clec-140, eas-1, F26G1.13, F26G1.1, tbck-1, fbxb-88, dnj-9, gst-9, R05F9.9, ZK546.19, ZK546.2, gldi-11, golg-2, C27A2.t1,
C27A2.10, pho-12, mpk-2, pho-4, agt-2, prdx-2, ndx-6, fbxl-3, tofu-6, F07F6.8, F56D1.10, 21ur-12072, fzy-1, F12A10.8, sahd-1, C17C3.3, vps-13D, tiar-1, lelo-4, F10C1.20, F10C1.13, F10C1.19, F10C1.11, ifb-1, F10C1.12,
linc-122, K05F1.10, fzo-1, H41C03.3, tag-234, F55C12.19, F59G1.13, vps-35, F40H3.1, F40H3.14, T24H7.7, T24H7.6, efr-3, mir-60, C32D5.15, set-4, F18C5.10, F18C5.14, mpz-3, F18C5.t1, F18C5.13, dnj-8, F54H5.7, F54H5.8, F54H5.12,
linc-138, agr-1, F41G3.22, C04A2.10, C04A2.12, C04A2.13, tbc-6, C04A2.t1, C04A2.11, cyn-10, F22D3.8, flcn-1, art-1, C15F1.13, C52E12.t2, C52E12.t3, C52E12.8, ZK1127.5, tcer-1, kars-1, rpl-35A, farl-11, F10E7.11, T07F8.4, pdl-1,
C27H5.9, dhs-7, C30G12.10, C30G12.2, C30G12.1, C07D10.1, ZK1290.13, R07G3.11, rpa-1, cdk-11.1, moa-2, B0495.9, B0228.7, snpc-1.1, spdl-1, T05A6.15, T05A6.11, T05A6.13, T05A6.14, T05A6.16, T05A6.19, cex-2, lin-5, ostb-1, T01H3.6,
T01H3.7, rev-1, 21ur-15116, ZK669.2, zyg-11, C08B11.12, swsn-7, K02C4.7, C41C4.14, ctns-1, cct-1, mig-5, M110.3, dab-1, gei-14, slc-25A32, cct-4, nst-1, efl-3, eif-3.G, F22B5.4, fars-3, lact-4, ctg-2, prp-9,
mrps-18B, F54C9.9, suf-1, sptf-2, vab-9, T22C8.10, K08F8.8, nas-25, F46C5.6, T14D7.4, B0457.17, T21B10.9, T21B10.10, T21B10.11, ooc-5, tdp-1, F44G4.3, F37B12.11, T24B8.21, T24B8.23, T24B8.19, T24H10.12, acs-7, scp-1, C06C3.11,
gss-1, chil-23, 21ur-14961, 21ur-14693, F35H8.t1, F35H8.10, tag-124, E02H1.1, ZK1307.8, gstk-1, taf-8, mab-3, cyp-13A8, 21ur-14218, pas-7, puf-12, ZK945.12, ZK945.13, phg-1, R05H5.3, arv-1, tts-2, atad-3, C07E3.15, ztf-27,
mab-10, mnk-1, R166.11, lact-3, dph-2, C09G5.7, npp-19, mir-2216, cap-2, gmps-1, C09D8.11, plpr-1, T06D8.11, T06D8.13, T06D8.17, saps-1, C05D12.2, B0334.12, hacl-1, B0334.17, B0334.19, dhgd-1, gtf-2E2, smc-6, rpn-12,
rad-23, gpb-1, F44E5.17, F44E5.14, dna-2, patr-1, F43G6.15, F43G6.8, W03C9.9, ash-2, mcm-2, Y17G7B.25, arrd-8, Y17G7B.18, rsr-2, Y57A10A.40, C44C11.6, ras-1, mir-77, srh-70, T21B4.20, clec-8, lips-15, acl-7, Y46G5A.36,
clec-65, nspb-11, wago-4, F58G1.2, F18A11.5, rict-1, gfm-1, W09H1.7, mrpl-20, drr-1, csc-1, fbxc-23, phdh-1, rpoa-1, Y54G9A.17, arrd-11, F08G2.10, F08G2.15, F01D5.12, F01D5.14, rpb-11, cacn-1, W03H9.2, eat-2, C13B4.t1,
C13B4.5, usp-14, C01G12.12, atgp-2, tbc-20, osta-3, rpl-37.1, gst-28, fbxa-6, npr-30, cTel54X.2, H10E21.1, C29F9.2, nhr-280, unc-45, F30H5.3, sel-15, idpp-1, ptl-1, F42G9.10, F23H11.4, fbxa-60, fbxa-54, fbxa-51, pnpt-1,
chin-1, rab-18, kbp-4, fbxa-21, fbxa-63, fbxa-26, fbxa-27, Y82E9BR.5, fbxa-138, lelo-2, snf-6, Y39A3CL.3, Y39A3CL.4, pqn-41, B0524.6, mboa-6, C39B5.2, fbxa-48, fbxa-66, apb-1, H19M22.10, let-805, linc-143, rps-27A, H06I04.9,
nipa-1, Y53G8AR.6, Y53G8AR.8, ral-1, elmd-1, hecw-1, C56G7.t1, C56G7.4, npp-9, F59A2.5, rsu-1, C46F11.4, C14B1.3, acy-3, T24A11.7, T24A11.8, T24A11.5, amx-1, C36A4.10, C36A4.14, tir-1, F37A8.7, R10E9.3, glb-11, tif-1A,
C36E8.11, pelo-1, R74.7, R74.8, F43C1.5, mcm-5, R10E4.11, tag-131, H38K22.8, B0285.t1, B0285.16, ckb-1, B0284.5, R07E5.16, cku-80, nex-3, atf-7, F25F2.6, pfas-1, F10F2.10, tag-243, clp-2, mrpl-16, F17C8.3, rpsa-1,
rbg-3, B0393.12, mel-28, clec-5, mmab-1, set-2, C27F2.9, C27F2.12, C27F2.7, txbp-3, F54D8.7, syx-16, F48E8.4, R02F2.1, dex-1, F56D2.3, rps-12, ska-3, F54E7.10, rgs-5, rpl-23, him-10, polq-1, R12B2.9, R12B2.7,
R12B2.10, W04D12.1, ddx-23, F01F1.15, dpff-1, C28H8.14, dnc-2, bcl-7, ubq-1, F25B5.3, F25B5.8, F25B5.9, dct-6, T04C9.9, T04C9.12, T04C9.8, T04C9.11, ZK328.10, attf-4, nmt-1, mvk-1, rotr-1, wht-7, 21ur-11634, anmt-2,
F42A10.9, rpn-2, C23G10.7, F47D12.9, let-767, rpn-13, oatr-1, C16A3.14, C05D11.5, mdh-2, F20H11.4, cmtr-2, F37A4.2, bath-41, F28F5.6, F28F5.11, K04C2.t3, K04C2.10, flap-1, inf-1, 21ur-13014, F57B9.3, F11H8.t1, ubc-18, R01H2.8,
ZK418.5, rpia-1, B0280.9, viro-2, epg-4, rpl-6, prps-1, gsp-2, F08F8.10, T20B12.12, alh-12, fum-1, H14A12.8, cls-1, lpd-7, rpl-9, R13A5.16, ZK783.t1, ZK783.8, pcp-1, snu-23, kcmf-1, rpl-35, coq-5, ufm-1,
npp-15, C29E4.13, C29E4.12, eef-1B.1, F54H12.9, K12H4.7, C14B9.2, tsp-1, rfp-1, R05D3.8, cyy-1, ubxn-4, ZK1236.1, ZK1236.5, rpn-3, hsp-110, C30C11.14, ZC21.11, C06E1.7, rha-2, sup-5, B0523.6, pdhk-2, F54F2.13, F54F2.6,
mir-90, K01F9.7, R08D7.8, nac-2, R107.2, dos-1, ZK507.t1, ZK512.1, ZK512.2, ZK512.4, rnr-1, ufc-1, C40H1.11, K04H4.12, K04H4.5, gpr-2, rgr-1, F54C8.6, spk-1, rheb-1, dars-1, ctr-9, ZK1098.3, eif-2Balpha, C48B4.13,
C48B4.3, pri-1, F58A4.6, gei-13, C15H7.8, C15H7.6, C15H7.7, bud-31, R10E11.10, cbp-1, vha-1, R10E11.5, mcm-6, R10E11.9, cnx-1, ZK632.16, mrpl-36, dhhc-4, ZK757.7, F40F12.9, F40F12.11, K03H1.7, K03H1.19, rgs-1, C05B5.13,
nuaf-7, mett-10, T20G5.15, dod-6, cts-1, cul-1, acdh-11, meic-1, Y39A1A.10, Y39A1A.28, tat-3, smap-1, Y39A1B.6, Y39A1B.7, Y39A1B.9, teg-1, mcm-10, T28D6.t1, Y66D12A.24, mif-1, Y56A3A.6, ccf-1, trap-4, Y79H2A.2, Y75B8A.56,
Y75B8A.58, pph-4.1, Y75B8A.31, rpt-6, pph-4.2, snr-6, Y49E10.21, cccp-1, Y111B2A.25, Y111B2A.32, Y111B2A.33, taf-7.2, elpc-2, Y37D8A.28, Y37D8A.4, Y37D8A.6, npp-25, mrps-10, cyp-13A12, zig-8, bre-2, Y43F4A.t2, Y43F4A.5, cpf-2, pgm-2,
klp-19, slc-36.1, acaa-2, mtm-6, ant-1.1, T27E9.2, mmad-1, T05D4.6, aqp-11, cul-2, W06F12.3, Y38C1AA.6, pqbp-1.1, T21D12.12, T21D12.7, spl-1, nog-1, T07A9.15, W03G1.5, gex-2, ech-5, F56B3.11, lem-4, dcap-1, mrps-25,
Y55F3AM.13, Y104H12D.2, clec-170, nhr-122, nhr-146, pbs-1, K08D12.3, denn-4, Y76B12C.3, R05C11.5, Y71G10AR.5, M70.5, Y38F2AR.14, Y94H6A.3, Y54G2A.t3, Y54G2A.45, Y54G2A.70, pudl-2, clec-83, Y54G2A.68, Y54G2A.69, ivph-3, mca-3, Y67D8A.7, M57.1,
CC8.2, M02B7.2, algn-14, F37C4.5, F56D6.17, clec-72, 21ur-13241, F35F11.4, mir-242, nhr-78, 21ur-12331, trpl-2, F55F10.1, R08C7.11, R08C7.16, M01H9.2, trx-3, T22B11.9, K08F11.8, miro-1, K08F11.6, rpl-18A, Y17G9B.5, 21ur-193, 21ur-9573,
21ur-6167, 21ur-9232, T08B6.64, 21ur-9336, pygo-1, ivd-1, snpn-1, C02B10.4, 21ur-6379, C02B10.3, 21ur-5430, 21ur-6396, C24D10.4, C24D10.6, C24D10.47, sls-2.17, 21ur-8976, Y4C6B.t1, 21ur-5279, Y4C6B.98, elo-5, 21ur-7851, swsn-6, perm-3, ZK616.62,
21ur-13995, 21ur-9596, 21ur-12437, ari-2, 21ur-9548, linc-50, 21ur-9999, 21ur-15231, 21ur-3962, 21ur-3065, 21ur-8220, 21ur-15028, 21ur-6692, 21ur-10524, C39H7.2, 21ur-4758, 21ur-1635, 21ur-14155, 21ur-11840, 21ur-6129, chil-11, 21ur-11074, 21ur-8869, 21ur-12668, 21ur-86,
21ur-900, 21ur-13701, lntl-1, 21ur-4276, 21ur-1908, 21ur-13594, 21ur-15008, sams-3, 21ur-4005, 21ur-10599, H32C10.96, 21ur-15003, 21ur-9134, 21ur-9797, 21ur-664, 21ur-184, 21ur-2935, B0350.67, B0350.80, B0350.84, kcc-2, 21ur-5295, 21ur-4368, 21ur-8729, 21ur-11548,
M03D4.4, H10D12.2, C11D2.3, 21ur-11979, C11D2.4, C49A9.3, 21ur-7564, sams-5, 21ur-12612, exos-2, 21ur-5528, 21ur-10292, 21ur-10484, 21ur-8630, 21ur-13134, 21ur-6900, Y73B6BL.287, fan-1, best-9, C43G2.t2, 21ur-15262, drh-1, drh-2, 21ur-14310, cest-5.2,
H34C03.18, 21ur-11927, C17H12.32, C17H12.35, rps-4, ZC477.4, ZC477.16, cyn-12, hecd-1, rpc-1, kcc-1, C06E4.t1, C06E4.20, C06E4.2, C06E4.19, F42C5.4, rps-8, ifo-1, Y40C5A.20, Y40C5A.21, pitr-1, 21ur-12255, T12B3.7, C48A7.9, unc-82,
B0496.2, tes-1, B0496.14, R05G6.10, nol-10, cec-5, mrpl-1, emc-6, mrps-24, ntp-1, csr-1, Y42H9B.7, Y42H9B.10, C26B2.7, rabs-5, Y42H9AR.1, moc-3, ndub-11, B0218.5, clec-51, C07G1.11, C07G1.10, hgrs-1, C07G1.14, H09I01.2,
H09I01.4, lgc-5, D2096.7, 21ur-13958, linc-135, mes-6, pkg-2, cyp-33E1, 21ur-14779, ints-6, hst-1, pgm-3, F21D5.3, C33D9.8, npp-23, C09G9.5, D1046.16, cfim-2, D1046.2, Y73F4A.3, cpna-3, znf-706, C01F6.15, fem-3, C01F6.14,
C46C2.8, C46C2.6, vps-26, pezo-1, C10C5.9, F38E11.10, F38E11.24, ugt-21, C33A12.3, spp-18, W09C2.8, chca-1, cka-1, trmt-10A, F25H8.2, rrp-1, uba-1, F44D12.2, ent-7, C04G2.10, C04G2.14, tsp-12, T14G10.10, ttr-54, gta-1,
gon-4, ech-9, linc-119, tkt-1, nspd-7, Y43C5A.2, 21ur-12335, unc-43, gpa-7, C02F4.11, R09H10.3, fmo-1, T25B9.9, hars-1, T11G6.2, srlf-30, fic-1, Y43E12A.2, Y43E12A.4, Y43E12A.7, F13H10.1, hrg-5, kdin-1, F36H1.14, ard-1,
pfd-1, F01G4.6, C08F8.13, gtl-1, F54D1.17, dnj-1, B0035.15, B0035.19, znf-207, wht-2, C10C6.13, C10C6.8, C10C6.11, catp-8, mep-1, M04B2.11, M04B2.13, 21ur-8714, ZK809.8, ZK792.1, ZK809.10, K01A6.15, K01A6.19, gdh-1, ZK617.7,
ZK617.13, ZK617.15, 21ur-9410, 21ur-14642, ZK617.9, ZK617.16, ZK617.22, ZK617.24, sqst-1, T12G3.2, T12G3.10, bre-5, spt-5, F11A10.9, aly-3, 21ur-13274, B0001.4, eri-12, F35G2.16, F35G2.20, F35G2.8, F35G2.18, F35G2.14, F35G2.7, F35G2.3,
ufd-1, F19B6.1, thn-8, rps-23, dpm-3, F08G5.3, F08G5.t1, F08G5.18, ugt-65, cul-6, pgp-1, Y55D9A.2, srf-3, clec-187, K08D8.7, scl-2, crld-1, ttr-51, ttr-45, Y67H2A.2, micu-1, rec-8, C08F11.3, 21ur-7078, 21ur-13229,
21ur-3629, 21ur-1379, sorb-1, 21ur-3871, 21ur-1692, 21ur-4393, 21ur-236, 21ur-2693, 21ur-11556, Y45F10D.2, 21ur-5894, icap-1, 21ur-2389, 21ur-5247, 21ur-12692, 21ur-12083, 21ur-14973, 21ur-8399, 21ur-10852, 21ur-2469, 21ur-8945, 21ur-3911, 21ur-875, 21ur-11613, 21ur-6125,
Y37A1A.4, 21ur-7227, 21ur-5811, 21ur-12016, 21ur-10725, 21ur-3569, 21ur-998, 21ur-14581, Y37A1B.332, Y37A1B.337, cfp-1, F52B11.2, 21ur-1337, 21ur-5281, 21ur-5372, 21ur-5406, 21ur-6161, 21ur-12746, 21ur-5550, 21ur-12080, 21ur-13889, 21ur-5173, 21ur-9943, 21ur-11499, 21ur-7684,
21ur-9107, 21ur-4748, 21ur-6444, 21ur-15110, 21ur-9428, 21ur-15338, 21ur-12571, 21ur-5511, 21ur-6082, 21ur-4220, 21ur-13477, 21ur-9027, 21ur-10580, 21ur-9659, 21ur-12535, 21ur-9228, 21ur-481, 21ur-11862, 21ur-11879, 21ur-8495, 21ur-11961, 21ur-1509, 21ur-11317, 21ur-12295, Y57G11C.33,
Y57G11C.3, mrps-7, melo-1, coq-3, 21ur-2302, 21ur-3290, 21ur-3747, 21ur-6509, 21ur-8959, 21ur-13363, Y57G11C.22, 21ur-847, 21ur-12495, 21ur-13046, 21ur-7749, fcd-2, eef-1B.2, 21ur-2286, 21ur-15595, ccg-1, 21ur-361, 21ur-4841, 21ur-11285, 21ur-5930, 21ur-11787,
21ur-3147, 21ur-982, 21ur-14511, 21ur-9475, 21ur-4971, 21ur-4020, 21ur-2135, 21ur-1655, 21ur-4564, 21ur-12911, 21ur-11083, 21ur-6860, 21ur-10411, fdx-2, 21ur-13994, 21ur-3185, abu-5, 21ur-1996, 21ur-10840, 21ur-2740, 21ur-10147, 21ur-12308, ifas-3, 21ur-14609, 21ur-15095,
21ur-2247, 21ur-4071, 21ur-15256, 21ur-15490, 21ur-9427, 21ur-5156, 21ur-1625, 21ur-1758, 21ur-2221, 21ur-10139, 21ur-11340, 21ur-3369, 21ur-189, 21ur-4440, 21ur-4102, 21ur-2485, 21ur-10901, 21ur-14482, 21ur-1441, 21ur-4158, 21ur-4922, 21ur-8064, 21ur-12342, 21ur-2623, 21ur-4343,
21ur-11339, 21ur-11117, 21ur-5731, mel-46, lsy-13, 21ur-3658, 21ur-3097, 21ur-6650, 21ur-7280, 21ur-8851, F26D10.22, C49C3.6, C49C3.8, haf-1, lact-6, 21ur-15502, nhr-203, nhr-99, nhr-55, nhr-132, srlf-37, F48G7.4, nhr-180, fbxb-72, icl-1,
srh-2, C05E4.16, srbc-58, R13D11.4, R09A1.3, Y50D4B.1, cmd-1, Y50D4A.5, amn-1, rga-4, F16B4.6, nhr-178, nhr-179, nhr-117, nhr-110, nhr-238, clec-205, T10B5.3, knl-3, Y32G9A.15, Y32G9A.2, Y32G9A.13, gtnt-42, lbp-9, cyp-32B1,
angl-1, dod-3, ifc-1, pals-32, acs-21, cyp-33C9, arrd-18, arrd-20, pygl-1, gid-7, chk-1, cysl-3, cyp-33C8, nhr-186, Y45G5AM.3, unc-62, sut-2, tig-2, F39G3.3, abhd-5.2, tam-1, 21ur-12877, cpt-4, pqn-51, K11D12.14,
mlk-1, Y58A7A.1, Y58A7A.3, cest-32, cest-35.1, C35A11.10, dnj-19, nhr-47, C24G6.10, C24G6.12, hir-1, C24G6.11, CD4.18, CD4.19, zhit-1, C14C11.10, F25B4.4, hmgs-1, gcst-1, F44E7.4, F44E7.17, ZC250.4, F26F12.13, syf-3, C10F3.16,
F29G9.14, F29G9.13, F29G9.19, R01B10.3, Y38A10A.7, exp-2, 21ur-14790, F12F3.6, rme-1, K08B12.9, F31F7.4, F31F7.7, F13H6.11, K04A8.16, K04A8.17, twk-10, K04A8.t2, F44C4.10, T10H9.10, sna-1, ZC487.7, spe-39, spn-4, T15B7.8, T19F4.5,
T19F4.6, nhr-161, F27B10.t1, F27B10.3, cpsf-2, F09G2.8, cyp-35A2, C03G6.17, srp-6, cyp-33A1, Y97E10C.t1, ZK742.3, C37C3.9, anr-36, C37C3.16, C37C3.18, Y97E10AR.6, snap-1, K07C11.8, F21F8.6, W02D7.11, tmd-2, C08D8.4, F45F2.11, ZC190.4,
ZC190.15, ZC196.4, ZC196.2, ZC196.1, C01B7.8, C01B7.14, magu-2, C01B7.9, H14N18.4, H14N18.5, H14N18.8, H14N18.6, gck-1, T19A5.8, C25E10.8, F07C3.11, F07C3.14, ntl-2.2, tos-1, hum-2, E02C12.16, H24G06.5, eif-2Bdelta, idpc-7, T06E4.20,
aagr-3, drap-1, F40F9.14, F40F9.15, ztf-7, F46B6.15, rmh-2, suds-3, anmt-3, T07C12.17, rde-1, trpp-6, F57A8.1, T06E8.3, T06E8.8, yif-1, C51E3.11, C51E3.12, akt-1, lys-2, arx-2, abu-1, pqn-2, spe-10, ugt-2,
egl-9, Y32F6B.5, Y32F6B.1, ppm-1.A, mir-259, F25D1.8, F25D1.9, cat-4, H27A22.1, F29F11.12, F29F11.13, F29F11.14, T28B11.4, T28B11.17, T28B11.18, T28B11.14, T28B11.22, T28B11.13, T28B11.24, pas-2, D1054.1, F17C11.12, F17C11.4, anr-43, isy-1,
C45B11.6, C45B11.10, act-1, T04C12.16, T04C12.25, T04C12.22, erfa-3, T03F7.7, T02E9.17, T02E9.21, T02E9.23, aat-6, T11F9.24, T11F9.25, dhs-19, htrl-1, F43A11.8, idpp-16, tag-290, F35B12.10, F35B12.12, F46F3.18, W05E10.7, T04F3.6, T04F3.4,
K12G11.12, snr-4, C52E4.8, C52E4.14, C52E4.15, add-2, F10C2.12, R07B7.10, nhr-207, nhr-209, nhr-153, nhr-136, lhpp-1, C13C4.12, ZK836.3, F55C5.6, F55C5.13, F55C5.14, F55C5.16, R04F11.2, R04F11.5, fipr-1, miga-1, K01D12.18, K01D12.20,
cdr-4, cdr-2, pals-39, F28C1.1, F28C1.12, W04D2.8, W04D2.12, T28H10.2, lgmn-1, C13C12.4, C13C12.5, ril-2, C14C10.10, ZC116.1, W05B10.8, C15C8.7, ttr-29, hrg-9, F15B9.t1, F15B9.14, scyl-1, srr-1, F42E8.3, T09E8.6, C34D1.12,
C34D1.14, nhr-129, ifbp-1, gut-2, eea-1, avr-15, ttr-44, cav-2, micu-3, bir-2, nuaf-1, C50B8.7, tbcb-1, nduv-2, F53F4.12, F35E12.13, F35E12.9, decr-1.1, F09F3.18, cpt-5, R10D12.8, D1086.18, him-5, D1086.3, smy-3,
acs-10, cest-1.2, trm-1, ints-2, K02E11.t1, mir-241, F56A12.8, nxf-1, C15H11.11, dhs-22, R02D5.3, R02D5.14, R02D5.23, ccnk-1, R11H6.5, rfc-1, unc-61, haf-7, mcm-3, nssp-71, cyn-3, R08H2.8, fbxa-135, C06B8.13, C06B8.14,
C06B8.t3, C06B8.15, F28F8.t4, F28F8.11, F28F8.9, str-60, F36G9.13, fbxa-99, his-3, his-4, T10C6.19, linc-61, fbxa-87, fbxa-88, slc-9B.2, F57G8.t1, F57G8.t4, F57G8.12, W08G11.3, gst-44, F13A7.15, comt-2, F36D3.1, cpl-1, F14F8.8,
F09C6.13, ifas-2, fbxa-44, F28B1.10, srw-47, K10G4.13, Y20C6A.1, C18D4.8, fbxa-175, fbxa-173, fbxa-108, F59A1.t2, csn-1, fbxa-156, Y59A8B.24, clec-42, B0462.1, C08E8.1, ZK262.2, hmit-1.1, mir-4935, Y69H2.9, Y17D7C.2, Y39B6A.34, pph-5,
Y39B6A.3, nceh-1, C25F9.5, W04E12.9, skr-4, cdkr-3, prmt-1, B0250.5, Y38H6C.9, fbxa-150, Y38H6C.23, F26F2.8, T03D8.6, F31D4.8, M02E1.1, sor-3, C04E7.t1, C04E7.7, ceh-93, F57C12.2, T19D7.8, T19D7.11, rund-1, T19D7.6, F02G3.2,
ncam-1, F02G3.5, F02G3.6, F02G3.8, T04G9.8, F25E2.3, 21ur-14970, F56F10.2, F55A4.7, F49E7.t3, rme-6, pigx-1, C25G6.3, ttr-37, ZK402.5, F19G12.9, T26C11.4, ergi-1, Y102A11A.12, F48B9.8, T14F9.12, T14F9.16, T14F9.7, T14F9.t1, T14F9.13,
mir-248, T10H10.5, T01B6.7, mtpn-1, mir-82, hid-1, F52H2.t1, F52H2.11, F52H2.14, F52H2.5, F52H2.15, T14G11.1, C14A11.14, F53B3.9, F52B10.6, F52B10.19, F52B10.20, twk-26, C33D12.15, F52E4.5, ztf-13, gpd-3, sorf-1, cht-1, sox-4,
gyg-1, C18B2.4, tmem-24, C02F12.5, ceh-63, 21ur-13287, F47B7.11, F35A5.12, F35A5.14, K03C7.11, K03C7.6, K03C7.8, ZC64.13, ZC64.7, ZC64.15, F47F2.6, T22B2.8, T22B2.11, sup-12, C16B8.3, C16B8.t1, C16B8.t2, C16B8.t3, C16B8.8, R02E12.t1,
hrg-1, mop-25.1, ZK470.11, ZK470.4, taf-11.1, C52B9.19, ets-10, cka-2, C52B9.15, C52B9.17, F25F6.t2, F25F6.2, ncr-1, F02E8.11, F02E8.12, F46H6.10, C05E11.3, mfsd-12, F43C9.2, F43C9.t1, F43C9.5, F39C12.1, tsp-14, T07F12.9, T07F12.10,
ZC449.7, ZC449.4, C24H10.2, cal-5, apl-1, metl-9, nspg-14, Y34B4A.13, Y34B4A.2, ags-3, ift-81, F32A6.8, C26B9.1, sek-4, scav-1, C25F6.17, T23F2.3, C54G7.15, C54G7.10, egl-13, cyp-43A1, C41G11.7, C41G11.14, sym-3, F13D11.10,
F13D11.15, F13D11.16, acp-5, dct-11, F49E10.8, acs-17, R07E4.1, kin-2, C09B8.11, C09B8.14, nnt-1, C34H3.4, C34H3.21, T25B2.2, lrch-1, C14F11.10, C14F11.12, C14F11.31, C14F11.33, C14F11.8, C14F11.15, C14F11.30, linc-103, W05H9.4, C03B1.13,
21ur-12998, C03B1.7, glt-4, F22A3.11, F22A3.12, F22A3.13, kqt-1, R03E9.9, R03E9.8, 21ur-10165, abts-4, sgca-1, asg-2, glr-6, rig-3, sid-5, nhx-4, lron-7, C10A4.9, K08A8.11, F08C6.5, PDB1.1, vps-52, unc-98, F08C6.18,
stn-2, rte-3, F27D9.9, C53C9.6, ZK154.8, gpx-7, C54D2.14, 21ur-13297, 21ur-13424, F45E1.1, C18A11.t2, C18A11.13, mir-784, C02B8.12, F22F1.t4, F08F1.3, 21ur-13704, kin-9, F16F9.19, F16F9.1, 21ur-15592, K09E2.2, K09E2.3, F53A9.6, F53A9.8,
zig-12, R04E5.8, C28G1.6, C28G1.11, C48C5.t2, vav-1, C35B8.6, gly-13, fln-2, B0272.3, gap-2, F49E2.t1, gpx-5, gpx-3, F34H10.4, T09B9.4, F36G3.7, dpy-22, ipla-2, C17G1.5, C17G1.14, mir-49, F19C6.12, F19C6.9, F19C6.11,
mlck-1, oac-14, F09B9.8, F44A6.5, C14H10.5, F41E7.19, R07E3.9, R07E3.1, rme-4, F46F6.5, C33D3.6, F59F5.3, syd-2, F59F5.9, M79.2, T01C1.t1, T01C1.9, pgp-6, acbp-3, dgn-1, T21B6.9, T21B6.11, T21B6.13, T21B6.14, ver-3,
W04G3.11, clc-17, C05C9.1, C34F6.13, C34F6.1, C03A3.t1, C03A3.8, igeg-2, T04F8.2, sfxn-1.5, C34E11.2, C34E11.16, C34E11.17, C34E11.18, C34E11.8, C34E11.10, taf-7.1, xtr-1, F54F7.8, F54F7.t1, F54F7.t2, F54F7.12, F54F7.13, Y62H9A.12, lsd-1,
linc-15, W03G11.9, M153.5, pycr-1, F57G12.1, F57G12.3, F57G12.4, T24D3.3, T24D3.4, T18D3.t1, H36L18.4, C02B4.6, C02B4.9, C02B4.t1, nhr-17, C02B4.11, rgs-2, F16H9.4, pgp-14, cept-1, C52G5.10, C52G5.2, C52G5.t1, bcat-1, K02A4.3,
K02A4.11, K02A4.13, K02A4.14, K02A4.15, vwa-8, ttr-34, mir-56, F48C11.6, R04D3.t2, F46G10.1, sir-2.2, C49F8.10, C49F8.11, F02C12.3, F02C12.7, R01E6.2, R01E6.9, R01E6.13, bra-1, K11E4.1, K11E4.11, shc-3, K11E4.t3, F55F3.7, F55F3.t2,
F55F3.6, F55F3.8, obr-3, alg-1, F48F7.3, rte-1, C04C11.8, C04C11.25, C04C11.10, C04C11.13, C33G3.6, F16B12.4, K06G5.8, K06G5.9, fipr-3, H01A20.4, C05G5.1, mbk-1, C27C12.9, ergi-2, C18B12.10, dhhc-1, H03A11.12, H03A11.2, kin-20,
F46F2.10, Y15E3A.7, svh-5, pqn-36, psa-3, olrn-1, C02C6.14, gas-1, K09A9.9, ent-2, nipi-3, linc-118, K09E9.1, K09E9.7, F59D12.12, C03H12.1, F53H4.6, csb-1, F53H4.4, ndrr-2, F09C8.2, F09C8.1, sdc-1, F52E10.4, T01B4.t1,
T01B4.7, W09B12.3, W09B12.4, cdh-9, F59C12.4, F22H10.2, cas-1, aakg-2, C30G4.4, C53C11.2, F10D7.6, F10D7.8, fubl-3, C36E6.8, 21ur-12105, mlc-2, tps-1, R106.7, C16H3.7
